Organism: Canis lupus familiaris
Source: Gene Ontology annotations
Aspect: molecular function
Evidence codes: IBA biological aspect of ancestor; IEA electronic annotation

Genes annotated directly: enables, IEA; IBA (4):
LOC119873342, LOC480667, MAN1A2, EDEM3

Genes annotated directly: enables, IEA (4):
EDEM1, EDEM2, MAN1A1, MAN1C1

GO term: mannosyl-oligosaccharide 1,2-alpha-mannosidase activity
Catalysis of the hydrolysis of the terminal (1->2)-linked alpha-D-mannose residues in an oligo-mannose oligosaccharide.
Identifier: GO:0004571
Parent terms: is a mannosyl-oligosaccharide mannosidase activity
